Organism: Schizosaccharomyces pombe
Source: PomBase single-locus phenotype annotations

Genes whose perturbation gives this phenotype (10):
- int6 (translation initiation factor): int6delta (deletion, cell growth assay) PMID:11121040; int6+ (wild_type, Overexpression, cell growth assay) PMID:11071922
- nap1 (histone H2A-H2B chaperone Nap1): nap1delta (deletion, cell growth assay) PMID:18474252
- klp5 (kinesin-8 family plus-end directed microtubule motor Klp5): klp5delta (deletion, cell growth assay) PMID:27168121
- pac3 (proteasome assembly chaperone Pac3): pac3delta (deletion, cell growth assay) PMID:27168121
- pap1 (DNA-binding transcription factor, oxidative stress-responsive Pap1/Caf3): pap1+ (wild_type, Overexpression, cell growth assay) PMID:11071922
- dbs2 (protein Dbs2): dbs2delta (deletion, cell growth assay) PMID:27168121
- nda3 (beta-1 tubulin): ben1- (unknown, Not assayed or wild type, cell growth assay) PMID:7003311
- sep1 (DNA-binding forkhead transcription factor Sep1): sep1-1 (unknown, Not assayed or wild type, cell growth assay) PMID:8505375
- pas1 (cyclin Pas1): pas1delta (deletion, cell growth assay) PMID:27168121
- chr4 (SEL1/TPR repeat protein1, 3-beta-glucan synthase regulatory factor Chf3/Chr4): chr4delta (deletion, cell growth assay) PMID:27168121

Phenotype: resistance to benomyl
An increased chemical resistance phenotype observed in the vegetative growth phase of the life cycle in which cells grow in the presence of a higher concentration of benomyl than normal.
Identifier: FYPO:0000072
Synonyms: resistance to benomyl during vegetative growth; resistance to methyl [1-(butylcarbamoyl)-1H-benzimidazol-2-yl]carbamate; resistant to benomyl
Parent terms: is a increased resistance to chemical during vegetative growth
